# autosomal recessive progressive external ophthalmoplegia with mitochondrial DNA deletions 5

Organism: Rattus norvegicus
Source: Rat Genome Database disease ontology annotations
Evidence codes: ISO sequence orthology

A chronic progressive external ophthalmoplegia that has material basis in homozygous or compound heterozygous mutation in the TOP3A gene on chromosome 17p11.2.

Genes annotated directly (1):
- Top3a (DNA topoisomerase III alpha): ISO from OMIM; ISO from ClinVar PMID:25741868

Identifier: DOID:0111524
Synonyms: PEOB5; progressive external ophthalmoplegia, autosomal recessive 5
Parent terms: is a Progressive External Ophthalmoplegia with Mitochondrial DNA Deletions, Autosomal Recessive
